cornea plana
Homo sapiens, GenCC gene-disease validity submissions

Identifier: MONDO:0000733

Genes (1):
- KERA (keratocan): definitive (autosomal recessive, G2P) PMID:10802664 PMID:10828599
